Transcription factor: ZNF8 (zinc finger protein 8)
Species: Homo sapiens
Database: ChEA3 tissue library, pancreas
Content: genes co-expressed with the factor in samples of this tissue

Co-expressed genes (300):
ZNF383, FAM227A, ZNF793, MORC4, AC017081.1, AC017081.3, BLOC1S6, ORC4, ZNF891, MPV17L, GNRHR2, ZNF665, XPNPEP3, FAM241A, ZNF814, KPNA5, TMEM45A, HINFP, C2orf92, RPAP2, ODF2L, LRRC57, GSG1, AGO3, GK5,
C4orf36, AF111168.1, NOPCHAP1, KIAA1328, SULT1B1, MDM4, IGHVII-30-43, CRYBB2P1, AC073333.1, FCAR, ZNF791, ASB3, CFAP74, SFT2D2, STRC, TSPAN10, ZNF506, ZNF26, HERC2P8, ASTN2, ZBTB8B, C5AR2, ZNF713, PDE6A, ATP9B,
ZNF556, TBC1D8B, HERC2P5, ADGRD2, RP1L1, GTF2IRD2, FRK, ZNF37BP, CA5A, OPHN1, SEPTIN7P2, KIF6, ZNF101, CATSPERG, PCDHGA8, PCDHGA6, SCAND2P, CHST12, SAG, CFLAR, ZNF382, FBXW12, FSIP2, RPS6KA5, RP11-153M7.3,
TMEM212, LRIG2, GOLGA2P5, RILPL1, CYSLTR1, AP4S1, HERC2P9, RP11-307A17.2, SLC35E3, FAM221A, USP8, RAD51D, C2CD3, TRIM73, ZNF611, CCDC122, WDPCP, ZNF774, EFCAB6, MIPOL1, ZNF765, GABPB2, CCDC30, MRPS17P1, CSPG4P12,
ATP6V0A2, OPA3, FBXL20, TMEM182, REL, NIBAN3, INPP5B, RNFT2, EPB41L4A, ZBTB8A, SCAI, PEX26, DRAXIN, RBM28, TMEM266, NANOG, CNKSR3, HELB, ATXN3, ZNF445, RP11-551L14.4, ZNF829, CYP4F8, HLA-DQA1, ZNF70,
CATSPER2, LCLAT1, ZNF385C, DNAAF1, OR7D2, TIGD1, PIGL, TIMM23B, SPN, FAM228B, ZNF347, OLA1P3, MYCBPAP, GTF2IP7, USHBP1, CDKL5, CFAP97D1, STARD9, MYLK3, ALOX12P2, CFAP69, HYKK, LINC02210, HTN1, GYG2P1,
DDHD1, PSPN, ADAMTSL3, ACSF3, C2orf81, CEP89, CCL16, PEAK1, ZNF264, SFXN2, CASP16P, KCTD19, RP11-111M22.2, PARP15, MAPKAPK5, ZC3H12D, INTU, AC009060.1, CTC-281F24.3, ZNF19, NADSYN1, ZNF527, TCF23, PPP5D1P, ZNF788P,
PLEKHD1, AC004813.1, IL12RB1, TSEN2, LDHAL6CP, ZNF519, RPP14, ZNF7, FTO, ADAM32, DNHD1, ZNF431, TSLIG3C, ACOT11, ZNF621, WFDC1, MTRNR2L6, XKR9, CACNB4, ZNF37A, MYO15A, TRPV3, LASP1NB, LRCH3, ZNF440,
AL136097.1, MORN3, AC073065.3, COLEC12, ZNF529, ESR2, RP11-124L9.2, POU5F2, TAF8, FBXO24, ZNF587, ARL17A, DCDC1, RASEF, N4BP2L2, TPM3P9, SPATA6L, DZANK1, BORCS8, ASPA, CYP1A2, DFFB, AL354822.1, NUBPL, CHFR,
SFXN5, HAMP, SLC9A4, SLC26A8, CHRNA7, RP11-1023L17.1, AMD1P4, EFCAB5, NAIP, USP49, NCBP3, SRARP, SMG1P7, DNAH17, ATP1A4, HTR3B, GOSR1, KCNG4, PRSS27, PCDHA4, TSSC2, SMG1P1, DMAC2L, SLC60A2, MTO1,
SLC2A11, SLC4A5, PABIR3, L2HGDH, XRCC2, ZNF169, TNFRSF9, BCAS4, ABCC9, ZNF233, ALPK1, TCEANC2, ARHGAP22, GRM6, ACBD7, ANKLE1, ZNF557, ZBTB37, RP3-449O17.1, SLC1A6, OPRM1, KIR3DX1, ZNF154, C3orf62, CEACAM22P,
ZNF471, ZNF850, CCDC180, TOGARAM2, ACSM2A, HTRA4, NRDE2, FBXO15, PRDM7, CCDC169, RDH16, ZNF785, ZNF280D, SHPRH, EP400P1, CTCFL, ZNF490, MTRNR2L1, WDR97, ZNF419, SIGLEC10, SLC52A1, HEMK1, ZSCAN30, LHFPL5
